Organism: Rattus norvegicus
Source: Alliance of Genome Resources disease annotations
Evidence codes: IEA electronic annotation

Associated genes (1):
- Cd19 (CD19 molecule): implicated via orthology, IEA based on CD19 (Hsa)

Disease: common variable immunodeficiency 3
A common variable immunodeficiency that has material basis in homozygous or compound heterozygous mutation in the CD19 gene on chromosome 16p11.2.
Identifier: DOID:0081146
Synonyms: ANTIBODY DEFICIENCY DUE TO CD19 DEFECT; CD19-RELATED CONDITION; CVID3
Parent terms: is a autosomal recessive disease; is a common variable immunodeficiency
